# MBD6 (methyl-CpG binding domain protein 6)

Organism: Homo sapiens
Source: ChEA3 tissue library, colon
Content: genes co-expressed with the factor in samples of this tissue

Co-expressed genes (300):
VAMP2, RNPEPL1, PRR14, CAMTA2, MAP3K11, TYK2, CTDSP1, FBRS, ATF6B, MICAL1, WDTC1, RNF44, SLC44A2, SLC9A8, FAM193B, NADK, CRTC2, HPS1, LENG8, LRCH4, ARHGAP27, PRKD2, PRKCD, TAFAZZIN, ARHGEF2,
PTPN18, RAB4B, TNK2, PNPLA2, OTUD5, MBOAT7, EGLN2, RXRB, FLOT1, DENND4B, IL4R, KMT2B, TTC31, FLOT2, LDLRAP1, SHFL, CSK, PTK2B, MXD4, EFHD2, ZMIZ2, ARRDC2, RFX1, MAU2, EEIG1,
MSL1, TMEM94, AKAP17A, RXRA, ATG16L2, SIDT2, CLASRP, RAB24, UBXN6, ELF4, CLK2, TLE5, VSIR, WBP2, YPEL3, RGL2, ARAP1, MYO9B, BICRA, FHIP2B, AGER, WASH2P, CHKB-CPT1B, CORO7, MED15,
RARA, CSNK1D, AP1G2, ZNF276, ARHGAP17, ATP2A3, SETD1B, TNIP1, DBNL, ITM2B, ARHGEF1, HLA-A, HLA-C, PHF1, VPS9D1, MAST3, RP11-206L10.2, PITPNM1, ZNF513, MINK1, RHOT2, STAT6, NBEAL2, CIC, HLA-E,
GRK2, TMEM259, PGAP6, GSDMD, PPIL2, PRKACA, BRD4, MOB3A, VPS28, DGKA, VPS39, ABTB1, HSH2D, ADGRE5, KSR1, HEXD, CTDSP2, ARRDC1, ULK1, INO80E, RNF31, PREX1, ZNF76, RP11-2C24.9, PBX2,
CCM2, TSC22D4, RASAL3, WASH6P, BTN3A1, XKR8, USF2, CBFA2T3, ARSA, PARP10, ZNF467, MRTFA, STAT5A, HDAC10, CYBC1, CCDC88B, LRP10, SH2B1, IRF3, PLCB2, MAN2C1, TNFRSF14, ZNF592, RHOG, DMAP1,
ARHGAP4, CHKB, LAPTM5, LPAR2, OXER1, RIN3, EHBP1L1, IQSEC1, SAP25, RUSF1, LMF2, EML3, SUN2, CRIPAK, DENND3, HCLS1, CPT1B, CRTC1, IL6R, R3HDM4, CCDC97, FMNL1, TBC1D17, RP11-274B21.3, MGRN1,
ANXA11, RERE, ARHGAP45, TFEB, TMC6, CXorf65, PCBP1, RP11-231C14.4, TOM1, DENND1C, SLC25A28, SLC8B1, PPP6R2, STK10, GPSM3, PNPLA6, USP20, CDC42SE1, TBC1D25, AHSA2P, SLC38A10, STAT5B, CTDNEP1, PACS1, ZDHHC18,
PSD4, CSAD, CH507-9B2.9, RP4-669L17.8, EVL, MYD88, WASF2, EVI2B, SIPA1, TSC2, TTLL3, GRIPAP1, SCARF1, CRIP3, APBB3, CTSZ, RP11-1094M14.8, PCED1A, PRR12, HDAC7, IKBKE, SNRNP70, RP13-104F24.3, LIMK2, RAB5B,
GAK, TINF2, AP5Z1, WDR45, SLC35E2B, GSTK1, TPCN1, ANKRD13D, MYO1F, BTN3A3, GABBR1, RPS6KA1, ITGAL, DMTN, PPP1R3E, REXO1, ADAM8, P2RX1, N4BP1, ULK3, STIM1, RP11-34P13.15, ARHGAP30, SLC12A9, ZFYVE27,
PLEKHO2, VPS37C, VASP, STX4, ARRB2, USP21, APOBR, LFNG, YIPF3, GIMAP1-GIMAP5, NLRC5, SLC15A3, HLA-B, NCF1B, CNOT3, SH2D3C, FOXO4, SSBP3, RELA, PIP4P1, INPPL1, TBC1D10B, ICAM3, ATG4B, HCK,
TNFRSF1B, PIK3CD, FAM157A, MGAT1, LZTR1, ZFAND3, MPPE1, ZNF862, AKNA, PXN, ATP13A1, ARPC4, TUBGCP6, RNF10, UPK3BL1, LINGO3, ARHGDIB, IFNGR2, JAK3, SLC9A1, DAZAP2, GLT1D1, MFNG, TGFB1, ARHGAP1
